Organism: Homo sapiens
Source: Probes & Drugs

Targets (8):
- GSK3B (glycogen synthase kinase 3 beta): biochemical pActivity 6.31
- TNKS2 (tankyrase 2): biochemical pActivity 4.82
- PRKCQ (protein kinase C theta): biochemical pActivity 7.21
- GSK3A (glycogen synthase kinase 3 alpha): biochemical pActivity 6.48
- CDK19 (cyclin dependent kinase 19): inhibitor; biochemical pActivity 8.6; cellular pActivity 8.3
- WNT3A (Wnt family member 3A): cellular pActivity 8.15
- CDK8 (cyclin dependent kinase 8): biochemical pActivity 7.7; cellular pActivity 8.3
- CCNC (cyclin C): biochemical pActivity 8.05

Compound: CCT251545
